Disease: developmental and epileptic encephalopathy 73
Species: Danio rerio
Database: Alliance of Genome Resources disease annotations
Description: A developmental and epileptic encephalopathy characterized by onset in the months of life of refractory seizures, profound developmental delay, failure to thrive, hypotonia, and are unable to walk, speak, or feed properly that has material basis in heterozygous mutation in the RNF13 gene on chromosome 3q25.1.
Identifier: DOID:0112209
Synonyms: DEE73; early infantile epileptic encephalopathy 73; EIEE73; RNF13-related condition
Parent terms: is a early infantile epileptic encephalopathy; is a autosomal dominant disease; is a developmental and epileptic encephalopathy
Evidence codes: IEA electronic annotation

Associated genes (1):
- rnf13 (ring finger protein 13): implicated via orthology, IEA based on RNF13 (Hsa)
